negative regulation of synaptic transmission, glutamatergic
Sus scrofa, Gene Ontology annotations

Any process that stops, prevents, or reduces the frequency, rate or extent of glutamatergic synaptic transmission, the process of communication from a neuron to another neuron across a synapse using the neurotransmitter glutamate.

Identifier: GO:0051967
Synonyms: down regulation of synaptic transmission, glutamatergic; down-regulation of synaptic transmission, glutamatergic; downregulation of synaptic transmission, glutamatergic
Parent terms: is a negative regulation of synaptic transmission; is a regulation of synaptic transmission, glutamatergic
Regulates: negatively regulates synaptic transmission, glutamatergic
Aspect: biological process
Evidence codes: IBA biological aspect of ancestor; IEA electronic annotation

Genes annotated directly (3):
- ATAD1 (ATPase family AAA domain containing 1): involved in, IEA
- DRD2 (dopamine receptor D2): involved in, IBA
- DRD3 (dopamine receptor D3): involved in, IBA
